# GO0006417 regulation of translation

Organism: Homo sapiens
Source: miEAA, miRWalk GO mature

microRNAs (129):
- hsa-miR-125b-5p
- hsa-miR-328-3p
- hsa-miR-146a-5p
- hsa-miR-320c
- hsa-miR-324-3p
- hsa-miR-196a-5p
- hsa-miR-100-5p
- hsa-miR-149-3p
- hsa-miR-505-5p
- hsa-miR-340-5p
- hsa-miR-92a-3p
- hsa-miR-141-3p
- hsa-miR-1226-3p
- hsa-miR-302b-3p
- hsa-miR-302d-3p
- hsa-miR-652-3p
- hsa-miR-32-5p
- hsa-miR-10a-5p
- hsa-miR-101-3p
- hsa-miR-155-5p
- hsa-miR-130b-3p
- hsa-miR-30a-5p
- hsa-miR-335-5p
- hsa-miR-877-3p
- hsa-miR-424-5p
- hsa-miR-20a-5p
- hsa-miR-106b-5p
- hsa-miR-182-5p
- hsa-miR-122-5p
- hsa-miR-324-5p
- hsa-miR-7-5p
- hsa-miR-221-3p
- hsa-miR-18a-3p
- hsa-miR-500a-5p
- hsa-miR-195-5p
- hsa-let-7a-5p
- hsa-miR-181d-5p
- hsa-miR-23b-3p
- hsa-miR-184
- hsa-miR-877-5p
- hsa-let-7e-5p
- hsa-miR-26a-5p
- hsa-miR-342-3p
- hsa-miR-15b-5p
- hsa-miR-24-3p
- hsa-miR-1296-5p
- hsa-miR-185-5p
- hsa-miR-532-3p
- hsa-miR-425-5p
- hsa-miR-320a-3p
- hsa-miR-766-3p
- hsa-miR-145-5p
- hsa-miR-17-5p
- hsa-miR-1-3p
- hsa-miR-92b-3p
- hsa-miR-302c-3p
- hsa-miR-708-5p
- hsa-miR-183-5p
- hsa-miR-181b-5p
- hsa-miR-21-5p
- hsa-miR-503-5p
- hsa-miR-16-5p
- hsa-miR-1293
- hsa-miR-423-5p
- hsa-miR-935
- hsa-miR-149-5p
- hsa-miR-9-5p
- hsa-miR-218-5p
- hsa-miR-769-5p
- hsa-miR-425-3p
- hsa-miR-331-3p
- hsa-let-7d-5p
- hsa-miR-34a-5p
- hsa-miR-210-3p
- hsa-miR-30a-3p
- hsa-miR-151a-3p
- hsa-miR-23a-3p
- hsa-miR-215-5p
- hsa-miR-615-3p
- hsa-miR-1180-3p
- hsa-miR-1260b
- hsa-miR-27a-3p
- hsa-miR-30b-5p
- hsa-miR-19b-3p
- hsa-miR-744-5p
- hsa-miR-103a-3p
- hsa-miR-93-5p
- hsa-miR-302a-3p
- hsa-miR-192-5p
- hsa-miR-26b-5p
- hsa-miR-1229-3p
- hsa-let-7b-5p
- hsa-miR-193b-3p
- hsa-miR-124-3p
- hsa-miR-25-3p
- hsa-miR-378a-3p
- hsa-miR-106a-5p
- hsa-miR-130a-3p
- hsa-miR-143-3p
- hsa-miR-423-3p
- hsa-miR-15a-5p
- hsa-miR-30c-5p
- hsa-miR-520c-3p
- hsa-miR-31-5p
- hsa-miR-375-3p
- hsa-miR-130b-5p
- hsa-miR-10b-5p
- hsa-miR-20a-3p
- hsa-miR-148b-3p
- hsa-miR-199a-3p
- hsa-miR-96-5p
- hsa-miR-451a
- hsa-let-7c-5p
- hsa-miR-222-3p
- hsa-miR-193a-3p
- hsa-miR-98-5p
- hsa-miR-3620-3p
- hsa-miR-181a-5p
- hsa-miR-125a-5p
- hsa-miR-18a-5p
- hsa-miR-99a-5p
- hsa-miR-186-5p
- hsa-miR-484
- hsa-miR-128-3p
- hsa-miR-197-3p
- hsa-miR-133a-3p
- hsa-miR-296-3p
- hsa-miR-22-3p
- hsa-miR-214-3p
